1,10-phenanthroline BOSS
Homo sapiens, Enrichr library DSigDB

Set type: genes related to a drug: targets, kinase assay hits, perturbation signatures and literature links
Resource: http://tanlab.ucdenver.edu/DSigDB/DSigDBv1.0/

Genes (54):
- TNNC1 (troponin C1, slow skeletal and cardiac type)
- MMP2 (matrix metallopeptidase 2)
- BAZ2B (bromodomain adjacent to zinc finger domain 2B)
- MMP24 (matrix metallopeptidase 24)
- MAPT (microtubule associated protein tau)
- PPARD (peroxisome proliferator activated receptor delta)
- TP53 (tumor protein p53)
- ESR1 (estrogen receptor 1)
- MTOR (mechanistic target of rapamycin kinase)
- TNNI3 (troponin I3, cardiac type)
- CXCR1 (C-X-C motif chemokine receptor 1)
- NFE2L2 (NFE2 like bZIP transcription factor 2)
- MDM4 (MDM4 regulator of p53)
- VDR (vitamin D receptor)
- AR (androgen receptor)
- ALB (albumin)
- RBBP8 (RB binding protein 8, endonuclease)
- TNNT2 (troponin T2, cardiac type)
- CBFB (core-binding factor subunit beta)
- SIX1 (SIX homeobox 1)
- AHR (aryl hydrocarbon receptor)
- NLRP1 (NLR family pyrin domain containing 1)
- PAX8 (paired box 8)
- NR1H4 (nuclear receptor subfamily 1 group H member 4)
- KDM4E (lysine demethylase 4E)
- KDM4A (lysine demethylase 4A)
- ARNT (aryl hydrocarbon receptor nuclear translocator)
- KCNH2 (potassium voltage-gated channel subfamily H member 2)
- NR5A2 (nuclear receptor subfamily 5 group A member 2)
- PRNP (prion protein (Kanno blood group))
- RUNX1 (RUNX family transcription factor 1)
- HSPB1 (heat shock protein family B (small) member 1)
- HSP90AA1 (heat shock protein 90 alpha family class A member 1)
- CASP1 (caspase 1)
- TDP1 (tyrosyl-DNA phosphodiesterase 1)
- CYP19A1 (cytochrome P450 family 19 subfamily A member 1)
- CYP1A2 (cytochrome P450 family 1 subfamily A member 2)
- EHMT2 (euchromatic histone lysine methyltransferase 2)
- EREG (epiregulin)
- HTT (huntingtin)
- TACC3 (transforming acidic coiled-coil containing protein 3)
- PPARG (peroxisome proliferator activated receptor gamma)
- PARN (poly(A)-specific ribonuclease)
- F9 (coagulation factor IX)
- NR5A1 (nuclear receptor subfamily 5 group A member 1)
- SLC5A7 (solute carrier family 5 member 7)
- MDM2 (MDM2 proto-oncogene)
- DRD3 (dopamine receptor D3)
- ATAD5 (ATPase family AAA domain containing 5)
- ATXN2 (ataxin 2)
- MITF (melanocyte inducing transcription factor)
- NR3C1 (nuclear receptor subfamily 3 group C member 1)
- CPQ (carboxypeptidase Q)
- IDH1 (isocitrate dehydrogenase (NADP(+)) 1)
